Phenotype: abnormal left-right axis patterning
Species: Mus musculus
Database: Mouse Genome Informatics, Mammalian Phenotype annotations of single-gene genotypes
Description: anomaly in the formation or development of the body or a specific organ of the body in relation to the left and right sides of the body or organ
Identifier: MP:0001706
Synonyms: abnormal dextro-sinistral axis patterning; abnormal L-R axis patterning; abnormal sinistro-dextral axis patterning
Parent terms: is a abnormal developmental patterning
Child terms with annotated genes: sirenomelia (6); abnormal left-right axis symmetry of the somites (6)

Genes whose perturbation gives this phenotype (54):
- 2700049A03Rik (RIKEN cDNA 2700049A03 gene): 2700049A03Rik<tm1.2Arte>/2700049A03Rik<tm1.2Arte> PMID:21750036
- Acvr2b (activin receptor IIB): Acvr2b<tm1Enl>/Acvr2b<tm1Enl> PMID:16991118; Acvr2b<tm1Spo>/Acvr2b<tm1Spo> PMID:16991118
- Aktip (AKT interacting protein): Fts/Fts PMID:9376323
- Alg5 (ALG5 dolichyl-phosphate beta-glucosyltransferase): Alg5<nero>/Alg5<nero> PMID:15755804
- Arl13b (ADP-ribosylation factor-like 13B): Arl13b<hnn>/Arl13b<hnn> PMID:15755804
- C2cd3 (C2 calcium-dependent domain containing 3): C2cd3<hty>/C2cd3<hty> PMID:19004860
- Cc2d2a (coiled-coil and C2 domain containing 2A): Cc2d2a<Gt(AA0274)Wtsi>/Cc2d2a<Gt(AA0274)Wtsi> PMID:21725307
- Cep20 (centrosomal protein 20): Cep20<tm1.1(KOMP)Vlcg>/Cep20<tm1.1(KOMP)Vlcg> PMID:33686659
- Cfc1 (cryptic, EGF-CFC family member 1): Cfc1<tm1Mms>/Cfc1<tm1Mms> PMID:10521397
- Cimap3 (ciliary microtubule associated protein 3): Cimap3<tm1.1Heli>/Cimap3<+> PMID:20643351
- Cited2 (Cbp/p300-interacting transactivator, with Glu/Asp-rich carboxy-terminal domain, 2): Cited2<tm1Jpmb>/Cited2<tm1Jpmb> PMID:15750185
- Clxn (calaxin): Clxn<tm1.1Osb>/Clxn<tm1.1Osb> PMID:31240264
- Dand5 (DAN domain family member 5, BMP antagonist): Dand5<tm1Belo>/Dand5<tm1Belo> PMID:15466485
- Disp1 (dispatched RND transporter family member 1): Disp1<icb>/Disp1<icb> PMID:15755804; Disp1<tm1Pab>/Disp1<tm1Pab> PMID:12372301
- Dnaaf11 (dynein axonemal assembly factor 11): Dnaaf11<tm1.2Hmd>/Dnaaf11<tm1.2Hmd> PMID:27353389
- Dnaaf2 (dynein, axonemal assembly factor 2): Dnaaf2<tm1.1(KOMP)Vlcg>/Dnaaf2<tm1.1(KOMP)Vlcg> PMID:31107948
- Dnah11 (dynein, axonemal, heavy chain 11): Dnah11<tm1Ssp>/Dnah11<tm1Ssp> PMID:10556073
- Dync2h1 (dynein cytoplasmic 2 heavy chain 1): Dync2h1<lln>/Dync2h1<lln> PMID:15755804
- Dync2li1 (dynein cytoplasmic 2 light intermediate chain 1): Dync2li1<tm1Aar>/Dync2li1<tm1Aar> PMID:15371312
- Foxj1 (forkhead box J1): Foxj1<tm1Bph>/Foxj1<tm1Bph> PMID:9739041
- Gdf1 (growth differentiation factor 1): Gdf1<tm1Sjl>/Gdf1<tm1Sjl> PMID:10700179
- Hira (histone cell cycle regulator): Hira<tm1Pjs>/Hira<tm1Pjs> PMID:11884616
- Hsp90b1 (heat shock protein 90, beta (Grp94), member 1): Hsp90b1<tm1Yarg>/Hsp90b1<tm1Yarg> PMID:17634284
- Ift122 (intraflagellar transport 122): Ift122<sopb>/Ift122<sopb> PMID:21209331; Mbd4/Ift122<tm1Abc>/Mbd4/Ift122<tm1Abc> PMID:19000668
- Ift172 (intraflagellar transport 172): Ift172<wim>/Ift172<wim> PMID:15755804; Ift172<tm1Lmgd>/Ift172<tm1Lmgd> PMID:18930042
- Ift46 (intraflagellar transport 46): Ift46<tm1Cnu>/Ift46<tm1Cnu> PMID:25722189
- Ift57 (intraflagellar transport 57): Ift57<tm1Dwni>/Ift57<tm1Dwni> PMID:17027958; Ift57<tm2Dwni>/Ift57<tm2Dwni> PMID:17027958
- Ift88 (intraflagellar transport 88): Ift88<tm1Rpw>/Ift88<tm1Rpw> PMID:10804177; Ift88<fxo>/Ift88<fxo> PMID:15755804
- Itgb1 (integrin beta 1 (fibronectin receptor beta)): Itgb1<tm2Son>/Itgb1<tm2Son> PMID:9553049
- Kif3a (kinesin family member 3A): Kif3a<tm1Gsn>/Kif3a<tm1Gsn> PMID:10220415; Kif3a<tm1Noh>/Kif3a<tm1Noh> PMID:10330409; Kif3a<2a>/Kif3a<2a> PMID:15755804
- Kif3b (kinesin family member 3B): Kif3b<tm1Noh>/Kif3b<tm1Noh> PMID:9865700
- Krit1 (KRIT1, ankyrin repeat containing): Krit1<tm1.1(KOMP)Vlcg>/Krit1<tm1.1(KOMP)Vlcg>
- Lefty2 (left-right determination factor 2): Lefty2<tm2Hmd>/Lefty2<tm2Hmd> PMID:11703930
- Mbd4 (methyl-CpG binding domain protein 4): Mbd4/Ift122<tm1Abc>/Mbd4/Ift122<tm1Abc> PMID:19000668
- Mgat1 (mannoside acetylglucosaminyltransferase 1): Mgat1<tm1Jxm>/Mgat1<tm1Jxm> PMID:8187759
- Mgrn1 (mahogunin, ring finger 1): Mgrn1<md-nc>/Mgrn1<md-nc> PMID:17075880; Mgrn1<md-2J>/Mgrn1<md-2J> PMID:17075880
- Nkx3-2 (NK3 homeobox 2): Nkx3-2<tm1Bobh>/Nkx3-2<tm1Bobh> PMID:15329346
- Nodal (nodal growth differentiation factor): Nodal<tm1Hmd>/Nodal<tm1Hmd> PMID:12654299
- Noto (notochord homeobox): Noto<tm2.1(Foxj1)Gos>/Noto<tm2.1(Foxj1)Gos> PMID:22357932
- Nphp3 (nephronophthisis 3 (adolescent)): Nphp3<tm1Cbe>/Nphp3<tm1Cbe> PMID:18371931
- Pcsk6 (proprotein convertase subtilisin/kexin type 6): Pcsk6<tm1Rob>/Pcsk6<tm1Rob> PMID:10809672
- Pierce1 (piercer of microtubule wall 1): Pierce1<Gt(OST3440)Lex>/Pierce1<Gt(OST3440)Lex> PMID:27305836
- Pigq (phosphatidylinositol glycan anchor biosynthesis, class Q): Pigq<tm2b(EUCOMM)Wtsi>/Pigq<tm2b(EUCOMM)Wtsi>
- Pitx2 (paired-like homeodomain transcription factor 2): Pitx2<tm3.1Jfm>/Pitx2<tm3.1Jfm> PMID:12397115; Pitx2<tm1Hmd>/Pitx2<tm1Hmd> PMID:16835440
- Pkd1l1 (polycystic kidney disease 1 like 1): Pkd1l1<rks>/Pkd1l1<rks> PMID:21307093
- Pkd2 (polycystin 2, transient receptor potential cation channel): Pkd2<tm1Dwo>/Pkd2<tm1Dwo> PMID:12062060; Pkd2<lrm4>/Pkd2<lrm4> PMID:21307093
- Rfx3 (regulatory factor X, 3 (influences HLA class II expression)): Rfx3<tm1.1Wrth>/Rfx3<tm1.1Wrth> PMID:15121860; Rfx3<tm2.1Wrth>/Rfx3<tm2.1Wrth> PMID:15121860
- Rpgrip1l (Rpgrip1-like): Rpgrip1l<tm1Urt>/Rpgrip1l<tm1Urt> PMID:17553904
- Smad5 (SMAD family member 5): Smad5<tm1Zuk>/Smad5<tm1Zuk> PMID:10677256
- Smo (smoothened, frizzled class receptor): Smo<bnb>/Smo<bnb> PMID:15755804; Smo<rgsc2073>/Smo<rgsc2073> PMID:25760946
- Stil (Scl/Tal1 interrupting locus): Stil<tm1Mku>/Stil<tm1Mku> PMID:10385121
- Sufu (SUFU negative regulator of hedgehog signaling): Sufu<tm1Aeb>/Sufu<tm1Aeb> PMID:16155214
- Tctn1 (tectonic family member 1): Tctn1<Gt(KST296)Byg>/Tctn1<Gt(KST296)Byg> PMID:21725307
- Zic3 (zinc finger protein of the cerebellum 3): Zic3<Ka>/Zic3<Ka> PMID:15384171; Zic3<tm1Bca>/Zic3<tm1Bca> PMID:11959836; Zic3<tm1Bca>/Y PMID:11959836; 6 more

Further genes annotated to more specific terms (10):
- Cyp26a1 (cytochrome P450, family 26, subfamily a, polypeptide 1)
- Dact1 (dishevelled-binding antagonist of beta-catenin 1)
- Hes7 (hes family bHLH transcription factor 7)
- Lrp6 (low density lipoprotein receptor-related protein 6)
- Map4k4 (mitogen-activated protein kinase kinase kinase kinase 4)
- Notch1 (notch 1)
- Pbx1 (pre B cell leukemia homeobox 1)
- srn (siren)
- Supt20 (SPT20 SAGA complex component)
- Wnt3a (WNT family member 3A)
